GPHB5 (Homo sapiens): relations recorded in curated interaction databases

GPHB5 interacts with CIMIP2B (IntAct/BioGRID) [PMID 32296183]; ERVFRD-1 (IntAct/BioGRID) [PMID 32296183]; GPHA2 (IntAct/HPRD) [PMID 12045258]; KRTAP10-8 (IntAct/BioGRID) [PMID 32296183]; SSMEM1 (IntAct/BioGRID) [PMID 32296183]; TEX29 (IntAct/BioGRID) [PMID 32296183]; TMBIM6 (IntAct/BioGRID) [PMID 32296183]; TMEM179B (IntAct) [PMID 32296183].
GPHB5 is in a complex with GPHA2 (IntAct) [PMID 12045258, 14681455, 34671318].